Kinase: GSK3A (glycogen synthase kinase 3 alpha)
Species: Homo sapiens
Database: KEA3, BioGRID 2021 library
Content: binding partners from BioGRID

Interacting proteins (163):
ACIN1, AHDC1, AKAP9, AKT1, AR, ARHGEF11, ARSG, AXIN1, AXIN2, BCAR1, BCL2L1, BCLAF1, BICD1, CCT5, CHTF18, CREB1, CRYBG1, CTNNA1, CTNNB1, CUL4B, DDX3X, DDX5, DDX54, DEAF1, DHX15,
EBNA1BP2, EIF2S2, EWSR1, FAM193B, FBXO42, FCGR2B, FLT3, FMR1, FOXM1, FRAT1, FXR1, FXR2, G3BP1, GLI3, GLUD1, GSK3A, GSKIP, HDAC1, HDAC6, HNRNPK, HNRNPR, HNRNPU, HSP90AA1, KANK1, KHDRBS1,
KIF21A, KPNA2, KRABD3, LMBR1L, LRP6, MAP3K11, MAPT, MARK2, MARK3, MCL1, MDN1, MYC, NBR1, NIN, NONO, NR2C2, PABPC1, PABPC4, PARP1, PARP10, PIN1, PLEKHA4, PLRG1, PNN, POLR3B,
PPP1CA, PPP1CB, PPP1CC, PPP1R2, PPP2CA, PPP3CB, PPP3CC, PRKACA, PRKCA, PRKCB, PRKCD, PRKCG, PRKCH, PRKDC, PRPF40A, PSMD1, PTBP1, PUF60, PXN, RAE1, RBM25, RBM8A, RCAN1, RCAN2, RFX7,
RICTOR, RPL10, RPL11, RPL18, RPL19, RPL21, RPL32, RPL36AL, RPL4, RPL5, RPL7A, RPS15A, RPS20, RPS26, RPS27, RPS3A, RPS8, RPS9, RRP1B, SAMHD1, SART1, SF3A1, SF3B3, SFN, SLC25A11,
SMAD2, SNW1, SPG21, SPICE1, SRBD1, SRPK1, SRPK2, SRRM1, SRRM2, SRSF1, SRSF3, STAT1, STAT2, TALDO1, TANK, TBC1D4, TBL2, THRAP3, TNRC18, TOPORS, TRAK2, TRIM25, TRIM28, TSR1, TUFM,
U2AF1, U2AF2, U2SURP, VCP, VTA1, WDR33, YBX1, YWHAB, YWHAG, YWHAQ, ZC3H14, ZC3H6, ZDHHC17
